GFI1 (growth factor independent 1 transcriptional repressor)
Homo sapiens, ChEA3 tissue library, skin

Content: genes co-expressed with the factor in samples of this tissue

Co-expressed genes (300):
UNCX USH1C TMEM132E ATOH1 CTD-2012B7.1 KRT20 LHX3 USH2A NHLH1 HEPACAM2 TMEM74 POU4F3 RP5-875O13.7 SEZ6L SYN2 ENTPD8 INSM1 RP4-669B10.6 NKX2-2 SCGN DACH1 UBE2MP1 ATP2B3 MYO15A ESRRG
GABRD SLC6A3 ADAM11 TP73 CRYBA2 CCER2 CIMIP2C HPCA CBFA2T3 RP11-93O17.1 GM2AP1 REXO1L8P TLX3 CNTN2 GPR6 AF228730.13 NRXN1 AKAIN1 RCC2P5 VN1R34P GRAMD4P1 KCNH6 IGLCOR22-2 CTD-3187F8.12 RBFOX1
MTATP6P20 CD5L CNR1 KCNH7 GEMIN8P3 SPIC PCP4 RCC2P3 NEUROD6 RP11-478B11.2 TRBV25OR9-2 RP11-272P10.3 RP11-49P4.7 CPLX2 TRBV24OR9-2 RXFP3 NEFL SPPL2B NSG2 DUSP5P2 KRTAP10-13P TMEM25 CDK5R2 SLIT1 CDH23
GRIN3A IQSEC3 TAC3 PPP3R2 FOXN4 PDIA2 XKR7 RPL5P16 ANP32CP DNTT C1QL2 TSNAX-DISC1 RP11-365D9.1 KCND2 AVIL SYT13 RLIMP2 GPR156 NEFM GBX1 MTND3P10 RP11-667M19.5 FRG2EP RP11-460E7.9 CTC-523E23.10
RP11-101E5.7 ELAVL4 SYT9 RP11-514O12.4 SPTBN4 MYT1 TRAPPC2P7 GSG1L2 CCNL1 RP6-60B16.1 RP11-566K19.9 RP11-546B8.6 TRAV40 LINC03052 GRXCR1 VN1R76P MARK2P10 SLC4A1 RP1-57E3.1 RP5-1033H2.1 VDAC2P4 H2AB2 PRAMEF18 IL2 CTD-2151A2.2
CLEC18C GCNT1P2 RP11-718L23.1 RP3-400B16.2 ODF1 GON4L SLC25A15P3 GKN3P MGAT3 C10orf120 KCNJ4 OR13C3 ONECUT2 RP11-486E2.1 RP11-326L9.2 PSMA8 RP11-424M22.1 KCNH2 GPR88 RBM22P1 CTD-2525I3.8 SLC25A38P1 GUSBP8 RP11-788M5.3 ATP2B2
GTF3AP1 RIMBP2 TMEM179 RP11-352B15.5 RP11-121C6.4 TMBIM7P CFAP251 AC114783.1 LACTBL1 FEM1A DCX ACTL6B RP11-248E9.7 GRIN1 GOLGA8UP MTCO1P31 CTC-490E21.12 RP11-147B8.1 MAP7D2 RP11-528A10.1 CELA2B PITPNM2 RBMX RP11-402L5.2 KRABD5P1
NXF5 VWA5B2 RP11-335L23.2 AC009487.6 MTCL3 ECEL1 WBP1 NOTUM SRRM5 KCTD9P6 FCGR2A SHISA8 CACNA1B CH507-42P11.1 CXXC4 YBX2P1 KCNC1 RP11-463C8.4 NTMT2 NDUFA8P1 KIF19 OTOF FMO8P RPL12P9 CTB-88F18.4
TBX20 IMPDH1P11 RP3-450M14.1 MED15P6 DDX39B RP11-112J1.3 CHGA KAAG1 CTC-447K7.1 SLC35D3 HIGD1AP5 SLC25A1P1 TSSK1A CYCSP20 SETP22 RPF2P1 PARP1 RP11-780M14.1 GNL3 TRPM2 CICP26 SALL4P7 GNAO1 MYO3A LRTM2
CICP5 RP11-420O16.2 CHRNA3 AC097533.1 OLIG3 TRIM74 NEXMIF NOP56 MS4A12 NLRP9P1 ELOA3BP RP11-15J10.9 KCNH3 KCNK13 MTMR8 RP11-289I10.2 CARMIL2 MANEAL CPLX3 CCAR1 USP1 MNX1 MTND1P28 STK25P1 CBX3P9
KCNQ4 RP11-550A18.1 ASXL3 FOXO6 RPL7A ISLR2 SPINK2 IGBP1P1 DPP10 KCNT1 RP11-183E9.2 CA15P2 RP11-701H24.9 RP11-38O23.4 RPSAP48 PAX2 PRDM13 HES6 RBBP4 HS6ST1P1 CTC-338M12.13 RP11-415I12.2 RP4-785G19.2 RAP1GAP CHRNB2
KLHL14 RCC2P6 HMX2 CPLX1 POU4F1 PIEZO2 CALCB HMX1 ATP5MC3 BRD9P2 VDAC1P8 CADM1 INSRR CDKAL1 UTS2R CTD-2049O17.1 UBAP2L SKOR1 OLFM5P PRPH RASD2 CD300C AC016700.4 CHRNA1 BCOR
